# chr8 2005169 2005446

Organism: Gallus gallus
Source: miEAA, miRBase Cluster precursor

microRNAs (2):
gga-mir-181b-1, gga-mir-181a-1
